Jarid2 (jumonji and AT-rich interaction domain containing 2) (part 2 of 4)
Mus musculus, TFLink, small- and large-scale evidence

Targets, continued:
Eeig1, Eeig2, Eepd1, Efcab11, Efcab14, Efcab3, Efcab5, Efcab6, Efcab9, Efcc1, Efemp1, Efemp2, Efhc1, Efhd1, Efhd2, Efl1, Efna1, Efna2, Efna3, Efna5, Efnb1, Efnb2, Efnb3, Efr3a, Efr3b,
Efs, Eftud2, Egfem1, Egflam, Egfr, Egln1, Egln2, Egr2, Egr3, Egr4, Ehbp1, Ehbp1l1, Ehd1, Ehd2, Ehd3, Ehd4, Ehhadh, Ehmt1, Ei24, Eid1, Eid2, Eid2b, Eif1a, Eif1b, Eif2a,
Eif2ak1, Eif2ak2, Eif2ak3, Eif2ak4, Eif2b1, Eif2b3, Eif2b4, Eif2b5, Eif2s2, Eif2s3x, Eif2s3y, Eif3a, Eif3b, Eif3d, Eif3f, Eif3g, Eif3j2, Eif3k, Eif3l, Eif3m, Eif4a1, Eif4a2, Eif4a3, Eif4e, Eif4e2,
Eif4e3, Eif4enif1, Eif4g2, Eif4g3, Eif4h, Eif5, Eif5a2, Eif5b, Eif6, Elac1, Elapor1, Elapor2, Elavl1, Elavl2, Elavl3, Elavl4, Elf2, Elf3, Elf4, Elfn1, Elfn2, Elk3, Elk4, Ell, Ell3,
Elmo1, Elmo2, Elmod2, Elmod3, Eln, Eloa, Eloc, Elof1, Elovl1, Elovl2, Elovl4, Elovl5, Elovl6, Elovl7, Elp1, Elp2, Elp6, Emb, Emc1, Emc10, Emc3, Emc4, Emc7, Emc8, Emc9,
Eme1, Eme2, Emg1, Emid1, Emilin2, Emilin3, Eml3, Emsy, Emx1, Emx2, En1, En2, Enah, Enc1, Endod1, Endov, Eng, Engase, Enho, Enkur, Eno2, Enoph1, Enox1, Enpp1, Enpp5,
Entpd2, Entpd3, Entpd5, Entpd6, Entpd7, Entr1, Entrep1, Entrep2, Entrep3, Eny2, Eogt, Eomes, Ep300, Ep400, Epb41, Epb41l1, Epb41l2, Epb41l3, Epb41l4a, Epb41l4b, Epb41l5, Epb42, Epc1, Epc2, Epcam,
Epdr1, Epg5, Epha10, Epha2, Epha3, Epha4, Epha5, Epha6, Epha7, Epha8, Ephb1, Ephb2, Ephb3, Ephb6, Ephx1, Ephx4, Epm2a, Epm2aip1, Epn1, Epn2, Epn3, Epo, Eprs1, Eps15, Eps15l1,
Eps8, Eps8l1, Eps8l2, Eral1, Erap1, Erbb2, Erbb3, Erbb4, Erbin, Erc1, Erc2, Ercc1, Ercc2, Ercc4, Ercc5, Ercc6, Ercc6l2, Ercc8, Ereg, Erfe, Erg28, Ergic1, Ergic2, Ergic3, Erh,
Eri1, Eri2, Eri3, Erich1, Erich2, Erich5, Erich6, Erlec1, Erlin1, Erlin2, Ermp1, Ern1, Ero1a, Erp29, Erp44, Errfi1, Esam, Esco1, Esd, Esf1, Esp8, Espl1, Espn, Esr1, Esr2,
Esrp1, Esrp2, Esrrb, Esrrg, Esx1, Esyt2, Etfa, Etfb, Etfbkmt, Ethe1, Etl4, Etnk1, Etnk2, Ets1, Etv3, Etv4, Etv5, Etv6, Eva1a, Eva1b, Eva1c, Evc, Evc2, Evi5, Evi5l,
Evl, Evpl, Evx1, Evx2, Exd1, Exo1, Exo5, Exoc1, Exoc2, Exoc3, Exoc3l2, Exoc3l4, Exoc4, Exoc5, Exoc6b, Exoc7, Exoc8, Exog, Exosc1, Exosc2, Exosc3, Exosc4, Exosc5, Exosc7, Exosc8,
Exosc9, Ext1, Ext2, Extl1, Extl2, Extl3, Eya1, Eya2, Eya3, Eya4, Ezh1, Ezh2, Ezr, F2rl1, F3, F5, F930015N05Rik, Faah, Faap100, Faap20, Fabp3, Fabp5, Fadd, Fads2, Fads3,
Fads6, Faf1, Faf2, Fah, Fahd1, Fahd2a, Faim, Fam110a, Fam110c, Fam110d, Fam114a1, Fam114a2, Fam117b, Fam120a, Fam120b, Fam124a, Fam131a, Fam131b, Fam133b, Fam135b, Fam13a, Fam13c, Fam149a, Fam149b, Fam151b,
Fam161a, Fam162a, Fam163a, Fam163b, Fam167a, Fam168b, Fam169a, Fam169b, Fam171a1, Fam171a2, Fam171b, Fam174b, Fam174c, Fam178b, Fam181a, Fam181b, Fam184a, Fam184b, Fam187b, Fam193a, Fam199x, Fam20a, Fam20b, Fam20c, Fam216a,
Fam217b, Fam219a, Fam219b, Fam220a, Fam221a, Fam221b, Fam222a, Fam222b, Fam227a, Fam227b, Fam228a, Fam229b, Fam234a, Fam234b, Fam236e, Fam241b, Fam3a, Fam3c, Fam43a, Fam43b, Fam47e, Fam53b, Fam53c, Fam76b, Fam78a,
Fam78b, Fam81a, Fam89a, Fam89b, Fam8a1, Fam90a1b, Fam91a1, Fam98a, Fam98b, Fam98c, Fan1, Fanca, Fancc, Fancd2, Fance, Fancf, Fancg, Fanci, Fank1, Far1, Far2, Farp1, Farp2, Fars2, Farsa,
Fas, Fasn, Fastkd1, Fastkd2, Fastkd3, Fastkd5, Fat1, Fat3, Fat4, Fau, Faxc, Fbf1, Fbl, Fblim1, Fbln2, Fbln5, Fbln7, Fbn1, Fbn2, Fbp1, Fbrsl1, Fbxl12, Fbxl13, Fbxl14, Fbxl16,
Fbxl17, Fbxl18, Fbxl19, Fbxl20, Fbxl21, Fbxl3, Fbxl4, Fbxl5, Fbxl7, Fbxl8, Fbxl9, Fbxo10, Fbxo15, Fbxo17, Fbxo2, Fbxo21, Fbxo22, Fbxo24, Fbxo25, Fbxo27, Fbxo30, Fbxo31, Fbxo32, Fbxo33, Fbxo34,
Fbxo36, Fbxo39, Fbxo41, Fbxo42, Fbxo43, Fbxo44, Fbxo45, Fbxo46, Fbxo47, Fbxo48, Fbxo5, Fbxo6, Fbxo7, Fbxo8, Fbxo9, Fbxw10, Fbxw11, Fbxw17, Fbxw2, Fbxw4, Fbxw5, Fbxw7, Fbxw8, Fbxw9, Fcf1,
Fcgbp, Fcgr3, Fcho1, Fchsd2, Fcmr, Fcna, Fcor, Fcrlb, Fcsk, Fdx1, Fdx2, Fdxacb1, Fdxr, Fem1a, Fem1b, Fen1, Fer, Ferd3l, Fermt1, Fermt2, Ferry3, Fes, Fev, Fez1, Fez2,
Fezf1, Fezf2, Ffar4, Fgd1, Fgd4, Fgd5, Fgd6, Fgf10, Fgf11, Fgf12, Fgf13, Fgf14, Fgf15, Fgf16, Fgf18, Fgf2, Fgf20, Fgf3, Fgf5, Fgf8, Fgf9, Fgfbp1, Fgfr1, Fgfr2, Fgfr3,
Fgfrl1, Fgl2, Fgr, Fh1, Fhad1, Fhdc1, Fhl1, Fhl2, Fhl3, Fhl4, Fhod3, Fibcd1, Fibin, Fibp, Ficd, Figla, Fign, Fignl1, Fignl2, Filip1l, Fimp1, Fis1, Fitm2, Fiz1, Fjx1,
Fkbp10, Fkbp15, Fkbp1a, Fkbp1b, Fkbp4, Fkbp6, Fkbp7, Fkbp8, Fkbp9, Flcn, Fli1, Flii, Flnb, Flnc, Flot1, Flrt2, Flrt3, Flt1, Flt3, Flt3l, Flt4, Flvcr1, Flvcr2, Flywch1, Flywch2,
Fmc1, Fmn1, Fmn2, Fmnl1, Fmnl2, Fmnl3, Fmod, Fn3k, Fnbp1, Fnbp4, Fndc1, Fndc11, Fndc3a, Fndc3b, Fndc3c1, Fndc4, Fndc5, Fnip1, Fnip2, Fnta, Focad, Folh1, Folr1, Fos, Fosb,
Fosl2, Foxa1, Foxa2, Foxa3, Foxb1, Foxb2, Foxc1, Foxc2, Foxd1, Foxd2, Foxd4, Foxe1, Foxe3, Foxf1, Foxf2, Foxg1, Foxi3, Foxj1, Foxj2, Foxj3, Foxk1, Foxk2, Foxl1, Foxl2, Foxl3,
Foxm1, Foxn2, Foxn3, Foxn4, Foxo1, Foxo3, Foxo4, Foxo6, Foxp1, Foxp2, Foxq1, Foxr1, Foxred1, Foxred2, Foxs1, Fpgs, Fpgt, Fra10ac1, Fras1, Frat1, Frat2, Frem1, Frem2, Frem3, Frg2f1,
Frmd3, Frmd4a, Frmd4b, Frmd5, Frmd6, Frmd8, Frmpd1, Frmpd4, Frrs1l, Frs3, Fry, Fryl, Frzb, Fscn1, Fsd1, Fst, Fstl1, Fstl3, Fstl4, Fstl5, Ftl1, Fto, Ftsj3, Fubp3, Fuca1,
Fuca2, Furin, Fus, Fut1, Fut10, Fut4, Fut8, Fut9, Fuz, Fxr1, Fxr2, Fxyd3, Fxyd5, Fxyd7, Fyb2, Fyco1, Fyn, Fyttd1, Fzd1, Fzd2, Fzd3, Fzd4, Fzd6, Fzd7, Fzd8,
Fzd9, G2e3, G3bp1, G3bp2, G430095P16Rik, G6pc3, Gaa, Gab1, Gab2, Gabbr2, Gabpb1, Gabra1, Gabra2, Gabra4, Gabra5, Gabrb1, Gabrb2, Gabrb3, Gabrd, Gabrg3, Gabrq, Gad1, Gad2, Gadd45a, Gadd45b,
Gadd45g, Gadl1, Gak, Gal, Gal3st1, Gal3st3, Gale, Galk1, Galk2, Galns, Galnt1, Galnt10, Galnt11, Galnt12, Galnt13, Galnt14, Galnt16, Galnt17, Galnt18, Galnt2, Galnt3, Galnt4, Galnt6, Galnt7, Galnt9,
Galr1, Galr2, Galr3, Galt, Gamt, Gan, Ganab, Gapdh, Gapvd1, Gar1, Garem1, Garem2, Garin5a, Garnl3, Garre1, Gart, Gas1, Gas2, Gas2l1, Gas2l2, Gas6, Gas7, Gata2, Gata3, Gata3os,
Gata3un, Gata4, Gata5, Gata6, Gatad2a, Gatb, Gatc, Gatm, Gba1, Gba2, Gbe1, Gbf1, Gbp4, Gbx1, Gbx2, Gcat, Gcc1, Gcc2, Gcdh, Gcgr, Gch1, Gchfr, Gck, Gckr, Gclc,
Gclm, Gcm1, Gcn1, Gcnt2, Gcnt4, Gcsh, Gda, Gdap1, Gde1, Gdf1, Gdf10, Gdf11, Gdf15, Gdf5, Gdf6, Gdf7, Gdf9, Gdnf, Gdpd1, Gdpgp1, Gem, Gemin2, Gemin4, Gemin7, Gemin8,
Gen1, Get1, Get4, Gfap, Gfer, Gfi1b, Gfm1, Gfpt1, Gfpt2, Gfra1, Gfra2, Gfra3, Gfra4, Gfus, Gga1, Gga3, Ggact, Ggct, Ggh, Ggnbp1, Ggnbp2, Ggps1, Ggt1, Ggt5, Ggt7,
Gh, Ghdc, Ghitm, Ghr, Ghsr, Gid4, Gigyf2, Gin1, Ginm1, Gins1, Gins2, Gins3, Gins4, Gipc2, Gipc3, Git1, Git2, Gja3, Gja4, Gjb2, Gjb3, Gjb4, Gjb6, Gjc1, Gjc2,
Gjd2, Gjd3, Gkap1, Glb1l, Glb1l2, Glcci1, Glce, Gldn, Gle1, Gli1, Gli2, Gli3, Glipr2, Glis1, Glis3, Glmn, Glo1, Glod4, Glp1r, Glra1, Glrb, Glrx2, Glrx5, Gls, Gls2,
Glt28d2, Glt8d2, Gltp, Glud1, Glul, Glyr1, Gm10190, Gm10295, Gm10300, Gm10308, Gm10382, Gm10406, Gm10447, Gm10521, Gm10549, Gm10644, Gm10645, Gm10699, Gm10715, Gm10717, Gm10718, Gm10719, Gm10720, Gm10722, Gm10775,
Gm10800, Gm10837, Gm10840, Gm10961, Gm11168, Gm11175, Gm11992, Gm12258, Gm12830, Gm13283, Gm13889, Gm14393, Gm15217, Gm15557, Gm19426, Gm20390, Gm20422, Gm20431, Gm20441, Gm20458, Gm20503, Gm20517, Gm20662, Gm20695, Gm20696,
Gm20708, Gm20715, Gm21738, Gm21974, Gm21981, Gm21985, Gm21992, Gm266, Gm26920, Gm26938, Gm27021, Gm27029, Gm28036, Gm28042, Gm28043, Gm28047, Gm28230, Gm28308, Gm28557, Gm28778, Gm2897, Gm29394, Gm29427, Gm29609, Gm2974,
Gm2a, Gm3164, Gm3336, Gm3411, Gm3468, Gm3625, Gm3667, Gm37240, Gm37388, Gm3739, Gm4131, Gm42420, Gm42674, Gm42791, Gm42878, Gm42957, Gm43517, Gm43552, Gm43720, Gm4779, Gm49486, Gm5089, Gm5113, Gm5134, Gm5148,
Gm5447, Gm5464, Gm5468, Gm5475, Gm5617, Gm6569, Gm6658, Gm7008, Gm7276, Gm8108, Gm8206, Gm8237, Gm9776, Gm9817, Gm9837, Gm9922, Gm9936, Gm9945, Gm9949, Gm9955, Gm9958, Gm9978, Gm9996, Gmcl1, Gmeb1,
Gmfb, Gmfg, Gmip, Gmnn, Gmppb, Gmpr2, Gna11, Gna12, Gnai1, Gnai2, Gnal, Gnao1, Gnas, Gnat1, Gnaz, Gnb1, Gnb1l, Gnb2, Gnb4, Gne, Gng10, Gng11, Gng12, Gng13, Gng4,
Gng5, Gng7, Gngt2, Gnl2, Gnl3, Gnmt, Gnpat, Gnpda1, Gnpda2, Gnpnat1, Gnptab, Gnptg, Gns, Golga1, Golga3, Golga4, Golga5, Golga7, Golga7b, Golim4, Golm1, Golm2, Golph3, Golt1b, Gorasp1,
Gorasp2, Gosr1, Gosr2, Got1, Got2, Gp1bb, Gp5, Gpaa1, Gpalpp1, Gpam, Gpat2, Gpat3, Gpatch1, Gpatch11, Gpatch2, Gpatch2l, Gpatch3, Gpatch8, Gpbp1, Gpc1, Gpc2, Gpc3, Gpc5, Gpc6, Gpcpd1,
Gpd2, Gphn, Gpi1, Gpm6b, Gpn1, Gpn3, Gpr101, Gpr107, Gpr12, Gpr135, Gpr137, Gpr137c, Gpr139, Gpr143, Gpr149, Gpr150, Gpr153, Gpr156, Gpr157, Gpr158, Gpr160, Gpr162, Gpr176, Gpr180, Gpr19,
Gpr25, Gpr27, Gpr3, Gpr35, Gpr37, Gpr37l1, Gpr39, Gpr4, Gpr45, Gpr50, Gpr6, Gpr63, Gpr68, Gpr75, Gpr83, Gpr85, Gpr87, Gpr88, Gprasp3, Gprc5b, Gprc5c, Gprin1, Gprin3, Gps1, Gpsm1,
Gpsm2, Gpx1, Gpx4, Gpx7, Gramd1b, Gramd2b, Gramd4, Grb10, Grb14, Grcc10, Greb1, Greb1l, Grem1, Grem2, Grhl1, Grhl2, Grhl3, Grhpr, Gria2, Gria3, Grid1, Grid2, Grid2ip, Grik2, Grik3,
Grik4, Grik5, Grin1, Grin2a, Grin2b, Grin2c, Grin2d, Grin3a, Grip1, Grip2, Grk2, Grk3, Grk4, Grk5, Grm1, Grm2, Grm3, Grm4, Grm6, Grm7, Grm8, Grp, Grpel1, Grpel2, Grsf1,
Grtp1, Grwd1, Gsap, Gsc, Gsc2, Gscdt, Gsdmd, Gsdme, Gse1, Gsg1l, Gsk3a, Gsk3b, Gsn, Gspt1, Gss, Gstcd, Gstm1, Gstm2, Gstm4, Gstm5, Gsto1, Gsto2, Gstp1, Gstt1, Gstt3,
Gstz1, Gsx1, Gsx2, Gtf2a1, Gtf2a1l, Gtf2a2, Gtf2b, Gtf2e2, Gtf2f2, Gtf2h1, Gtf2h2, Gtf2h3, Gtf2h5, Gtf2i, Gtf2ird1, Gtf2ird2, Gtf3c1, Gtf3c2, Gtf3c3, Gtf3c4, Gtf3c5, Gtf3c6, Gtpbp10, Gtpbp2, Gtpbp3,
Gtpbp4, Gtpbp6, Gtse1, Gucd1, Gucy1a1, Gucy1b1, Gucy2e, Guf1, Guk1, Gulo, Gulp1, Gusb, Gxylt1, Gxylt2, Gyg1, Gys1, Gzf1, H13, H1f1, H1f10, H1f2, H1f3, H1f4, H2-Ab1, H2-K1,
H2-M3, H2-Q10, H2-Q4, H2-Q6, H2-Q7, H2-T13, H2-T23, H2-T24, H2-T5, H2ac1, H2ac11, H2ac12, H2ac13, H2ac15, H2ac20, H2ac21, H2ac22, H2ac23, H2ac25, H2ac4, H2ac6, H2ac7, H2ac8, H2ax, H2az1,
H2az2, H2bc1, H2bc12, H2bc14, H2bc18, H2bc21, H2bc22, H2bc3, H2bc4, H2bc7, H2bc9, H3-3a, H3c1, H3c2, H4c1, H60b, Hacd2, Hace1, Hacl2, Hadha, Hadhb, Hagh, Haghl, Hand1, Hand2,
Hap1, Hapln2, Hapln3, Hapln4, Harbi1, Hars1, Hars2, Has2, Has3, Haspin, Hat1, Haus1, Haus2, Haus3, Haus4, Haus5, Haus6, Haus8, Hbp1, Hbq1b, Hccs, Hcfc1r1, Hcfc2, Hcn1, Hcn3,
Hcn4, Hcrtr1, Hcrtr2, Hdac10, Hdac11, Hdac4, Hdac5, Hdac7, Hdc, Hddc3, Hdgf, Hdgfl1, Hdgfl3, Hdhd2, Hdhd3, Hdlbp, Heatr3, Heatr5a, Heatr5b, Heatr6, Hebp1, Hebp2, Heca, Hectd2, Hectd3,
Hectd4, Hecw2, Heg1, Helb, Helq, Helt, Helz, Hemk1, Hemk2, Henmt1, Hepacam2, Herc2, Herc3, Herc6, Herpud1, Hes1, Hes2, Hes5, Hes6, Hes7, Hexa, Hexd, Hexim2, Hey2, Heyl,
Hfe, Hfm1, Hgs, Hhat, Hhatl, Hhex, Hhip, Hhipl1, Hibch, Hic1, Hic2, Hid1, Hif1an, Higd1a, Hikeshi, Hilpda, Hinfp, Hint2, Hint3, Hip1, Hip1r, Hipk2, Hipk3, Hirip3, Hist1h2ap,
Hivep2, Hivep3, Hjurp, Hk1, Hlcs, Hlf, Hltf, Hlx, Hmbox1, Hmbs, Hmces, Hmcn1, Hmcn2, Hmg20a, Hmg20b, Hmga1, Hmga2, Hmgb1, Hmgb2, Hmgb3, Hmgcl, Hmgcll1, Hmgcr, Hmgcs1, Hmgn2,
Hmgn3, Hmgxb3, Hmgxb4, Hmmr, Hmox1, Hmox2, Hmx1, Hmx2, Hmx3, Hnf1b, Hnrnpa0, Hnrnpa1, Hnrnpa2b1, Hnrnpab, Hnrnpd, Hnrnpdl, Hnrnpf, Hnrnph1, Hnrnpk, Hnrnpl, Hnrnpll, Hnrnpr, Hoga1, Homer1, Homer2,
Homez, Hook1, Hook2, Hopx, Hormad1, Hormad2, Hoxa1, Hoxa10, Hoxa11, Hoxa2, Hoxa3, Hoxa4, Hoxa5, Hoxa6, Hoxa7, Hoxa9, Hoxb1, Hoxb13, Hoxb2, Hoxb3, Hoxb4, Hoxb5, Hoxb6, Hoxb7, Hoxb8,
Hoxb9, Hoxc10, Hoxc11, Hoxc12, Hoxc13, Hoxc4, Hoxc5, Hoxc6, Hoxc8, Hoxc9, Hoxd1, Hoxd10, Hoxd12, Hoxd13, Hoxd3, Hoxd4, Hoxd8, Hoxd9, Hp1bp3, Hpca, Hpcal1, Hpcal4, Hpf1, Hpgd, Hpn,
Hps1, Hps3, Hps4, Hps5, Hps6, Hpse, Hpse2, Hr, Hrh1, Hrh2, Hrh3, Hrk, Hs1bp3, Hs2st1, Hs3st1, Hs3st2, Hs3st3a1, Hs3st3b1, Hs3st4, Hs3st5, Hs3st6, Hs6st1, Hs6st2, Hs6st3, Hsbp1,
Hscb, Hsd17b12, Hsd17b14, Hsd17b2, Hsd17b4, Hsd3b7, Hsdl1, Hsdl2, Hsf1, Hsf2, Hsf2bp, Hsf4, Hsf5, Hsp90aa1, Hsp90ab1, Hsp90b1, Hspa12a, Hspa12b, Hspa13, Hspa14, Hspa1a, Hspa1b, Hspa1l, Hspa2, Hspa4l,
Hspa5, Hspa8, Hspa9, Hspb1, Hspb2, Hspb3, Hspb6, Hspb8, Hspb9, Hspbap1, Hspbp1, Hspd1, Hspe1, Hspg2, Hsph1, Htr1a, Htr1b, Htr1d, Htr1f, Htr2c, Htr3a, Htr4, Htr5a, Htr6, Htr7,
Htra1, Htra2, Htra3, Htra4, Hunk, Hus1, Hus1b, Huwe1, Hvcn1, Hyal2, Hycc1, Hycc2, Hyi, Hykk, Hyls1, Hyou1, Hypk, Iah1, Iars1, Iba57, Ibtk, Ica1, Ica1l, Icam1, Ice1,
Ice2, Icmt, Icosl, Id1, Id2, Id3, Id4, Idh1, Idh3a, Idh3b, Idh3g, Idnk, Ido1, Ido2, Ier3ip1, Ier5, Ier5l, Iffo1, Iffo2, Ifih1, Ifitm10, Ifitm7, Ifnab, Ifnar1, Ifnar2,
Ifngr1, Ifngr2, Ifnl3, Ifnz, Ifrd1, Ifrd2, Ift122, Ift140, Ift172, Ift20, Ift22, Ift25, Ift38, Ift43, Ift46, Ift52, Ift54, Ift56, Ift57, Ift70a1, Ift74, Ift81, Ift88, Iftap, Igdcc3,
Igdcc4, Igf1, Igf1r, Igf2, Igf2bp1, Igf2bp2, Igf2bp3, Igf2r, Igfals, Igfbp2, Igfbp3, Igfbp4, Igfbp5, Igfbp7, Igfbpl1, Ighmbp2, Iglon5, Igsf11, Igsf21, Igsf3, Igsf8, Igsf9, Ihh, Ik, Ikbkb,
Ikbkg, Ikzf2, Ikzf3, Ikzf4, Ikzf5, Il10ra, Il10rb, Il11ra1, Il12rb2, Il13ra1, Il15ra, Il16, Il17d, Il17ra, Il17rb, Il17rc, Il17re, Il18r1, Il1r1, Il1rap, Il1rapl1, Il1rapl2, Il1rl2, Il20ra, Il22ra1,
Il27ra, Il34, Il4i1, Il4ra, Il6ra, Il6st, Il7, Ildr1, Ildr2, Ilf2, Ilf3, Ilk, Immp2l, Immt, Imp4, Impa1, Impdh1, Impdh2, Ina, Inafm2, Inava, Ing1, Ing2, Ing3, Ing5,
Inha, Inhbb, Inhbe, Inhca, Inip, Inka1, Inka2, Ino80, Ino80c, Ino80d, Ino80e, Inpp1, Inpp4a, Inpp4b, Inpp5b, Inpp5d, Inpp5e, Inpp5f, Inpp5k, Inppl1, Insc, Insig1, Insig2, Insl3, Insm1,
Insm2, Insr, Insrr, Insyn1, Insyn2a, Ints1, Ints10, Ints11, Ints12, Ints14, Ints3, Ints4, Ints5, Ints6, Ints7, Ints8, Ints9, Intu, Invs, Ip6k1, Ipo11, Ipo13, Ipo4, Ipo5, Ipo7,
Ipo8, Ipo9, Ipp, Iqank1, Iqcb1, Iqce, Iqcg, Iqch, Iqgap2, Iqgap3, Iqsec1, Iqsec3, Irak1, Irak1bp1, Irak2, Irak3, Irak4, Irf1, Irf2, Irf3, Irf4, Irf5, Irf8, Irf9, Irs1,
Irs3, Irx1, Irx2, Irx3, Irx4, Irx5, Irx6, Isca1, Isca2, Isl1, Isl2, Islr2, Ism1, Ism2, Isoc1, Ist1, Isy1, Itch, Itfg2, Itga1, Itga10, Itga11, Itga2b, Itga3, Itga4,
Itga7, Itga8, Itga9, Itgav, Itgb1, Itgb1bp1, Itgb3, Itgb3bp, Itgb4, Itgb8, Itgbl1, Itih5, Itm2c, Itpa, Itpk1, Itpka, Itpkb, Itpr1, Itpr2, Itpr3, Itprip, Itpripl1, Itpripl2, Itsn1, Itsn2,
Ivd, Ivns1abp, Iws1, Izumo1, Izumo2, Izumo4, Jade1, Jade2, Jade3, Jag1, Jag2, Jak2, Jak3, Jakmip1, Jakmip3, Jam2, Jam3, Jarid2, Jazf1, Jcad, Jdp2, Jhy, Jkamp, Jmjd1c, Jmjd4,
Jmjd6, Jmjd7, Josd1, Josd2, Jph1, Jph2, Jph3, Jph4, Jpt1, Jpt2, Jtb, Jup, Kalrn, Kank1, Kank4, Kansl1, Kansl1l, Kansl3, Kars1, Kat6a, Kat6b, Kat7, Kat8, Katna1, Katnal1,
Katnbl1, Katnip, Kazald1, Kbtbd11, Kbtbd12, Kbtbd13, Kbtbd2, Kbtbd3, Kbtbd4, Kbtbd6, Kbtbd7, Kbtbd8, Kcna1, Kcna2, Kcna3, Kcna4, Kcna6, Kcna7, Kcnab1, Kcnab2, Kcnab3, Kcnb1, Kcnb2, Kcnc1, Kcnc2,
Kcnc4, Kcnd2, Kcnd3, Kcne1, Kcne3, Kcne5, Kcng1, Kcng2, Kcng3, Kcnh1, Kcnh2, Kcnh3, Kcnh4, Kcnh5, Kcnh6, Kcnh7, Kcnh8, Kcnip1, Kcnip2, Kcnip3, Kcnip4, Kcnj10, Kcnj11, Kcnj12, Kcnj16,
Kcnj2, Kcnj3, Kcnj4, Kcnj5, Kcnj6, Kcnj8, Kcnk1, Kcnk10, Kcnk12, Kcnk13, Kcnk15, Kcnk18, Kcnk2, Kcnk5, Kcnk6, Kcnk9, Kcnma1, Kcnmb4, Kcnn1, Kcnn2, Kcnn3, Kcnn4, Kcnq1, Kcnq2, Kcnq3,
Kcnq4, Kcnq5, Kcns1, Kcns2, Kcns3, Kcnt1, Kcnt2, Kcp, Kctd1, Kctd10, Kctd12, Kctd13, Kctd15, Kctd17, Kctd18, Kctd19, Kctd2, Kctd21, Kctd5, Kctd6, Kctd7, Kctd8, Kctd9, Kdelr1, Kdelr2,
Kdelr3, Kdf1, Kdg4, Kdm1a, Kdm2b, Kdm3a, Kdm3b, Kdm4a, Kdm4b, Kdm4c, Kdm4d, Kdm5a, Kdm5b, Kdm6a, Kdm7a, Kdm8, Kdr, Kdsr, Keap1, Khdc4, Khdrbs1, Khdrbs2, Khdrbs3, Khk, Khnyn,
Khsrp, Kiaa0100, Kiaa0895, Kiaa1522, Kif11, Kif12, Kif13a, Kif13b, Kif15, Kif16b, Kif17, Kif18b, Kif19a, Kif1a, Kif20b, Kif21a, Kif21b, Kif22, Kif23, Kif24, Kif26a, Kif26b, Kif2a, Kif2c, Kif3a,
Kif3c, Kif5b, Kif9, Kifap3, Kifc3, Kifc5b, Kin, Kirrel1, Kirrel2, Kirrel3, Kiss1r, Kitl, Kiz, Kl, Klc1, Klc2, Klc3, Klc4, Klf10, Klf11, Klf13, Klf14, Klf3, Klf4, Klf7,
Klhdc1, Klhdc10, Klhdc2, Klhdc3, Klhdc4, Klhdc7a, Klhdc7b, Klhdc8a, Klhdc8b, Klhdc9, Klhl10, Klhl11, Klhl12, Klhl14, Klhl15, Klhl17, Klhl18, Klhl2, Klhl20, Klhl21, Klhl22, Klhl23, Klhl25, Klhl26, Klhl28,
Klhl29, Klhl31, Klhl32, Klhl34, Klhl35, Klhl36, Klhl40, Klhl7, Klk12, Klrg2, Kmt2a, Kmt2b, Kmt2d, Kmt2e, Kmt5b, Kmt5c, Kndc1, Knl1, Knop1, Knstrn, Kpna1, Kpna2, Kpna3, Kpna4, Kptn,
Krabd3, Kras, Kremen1, Kremen2, Kri1, Krit1, Krr1, Krt10, Krt12, Krt17, Krt18, Krt4, Krt7, Krt72, Krt80, Krt81, Krt87, Krtap16-1, Krtap17-1, Krtap28-10, Krtap28-13, Krtcap2, Krtcap3, Ksr1, Ksr2,
Ktn1, Kxd1, Ky, Kyat1, Kyat3, L1cam, L1td1, L2hgdh, L3hypdh, L3mbtl1, L3mbtl2, L3mbtl3, L3mbtl4, Lacc1, Lactb2, Lactbl1, Lad1, Lag3, Lage3, Lama1, Lama2, Lama3, Lama4, Lama5, Lamb1,
Lamb2, Lamb3, Lamc1, Lamc2, Lamc3, Lamp1, Lamp5, Lamtor1, Lamtor2, Lamtor3, Lamtor5, Lancl2, Lancl3, Lap3, Laptm4a, Laptm4b, Large1, Large2, Larp1b, Larp4, Larp4b, Larp7, Lars1, Lars2, Lasp1,
Lats1, Lats2, Layn, Lbh, Lbhd2, Lbr, Lbx1, Lbx2, Lclat1, Lcmt1, Lcmt2, Lcorl, Lcp1, Ldaf1, Ldah, Ldb1, Ldha, Ldhb, Ldhd, Ldlr, Ldlrad3, Ldlrap1, Lef1, Lefty2, Lekr1,
Lemd1, Lemd2, Lemd3, Leng8, Lep, Lepr, Leprot, Letm2, Letmd1, Lfng, Lgals1, Lgals12, Lgals3, Lgals3bp, Lgals8, Lgalsl, Lgi2, Lgi3, Lgi4, Lgmn, Lgr5, Lgr6, Lhb, Lhcgr, Lhfpl2,
Lhfpl3, Lhfpl4, Lhfpl6, Lhfpl7, Lhpp, Lhx1, Lhx2, Lhx3, Lhx4, Lhx5, Lhx6, Lhx8, Lhx9, Lias, Liat1, Lif, Lig1, Lig3, Lig4, Limch1, Limd2, Limk1, Limk2, Lims2, Lin28a,
Lin52, Lin54, Lin7a, Lin7b, Lin7c, Lin9, Lingo1, Lingo2, Lingo3, Lins1, Lipa, Lipe, Lipg, Litaf, Lkaaear1, Llgl1, Llgl2, Llph, Lman1, Lman2, Lman2l, Lmbr1, Lmbr1l, Lmbrd1, Lmbrd2,
Lmcd1, Lmf1, Lmln, Lmna, Lmnb1, Lmnb2, Lmo1, Lmo2, Lmo4, Lmo7, Lmtk2, Lmtk3, Lmx1a, Lnpep, Lnpk, Lnx2, Lonrf1, Lonrf2, Lonrf3, Loricrin, Lox, Loxl3, Loxl4, Lpar1, Lpar3,
Lpcat1, Lpcat2, Lpcat3, Lpcat4, Lpgat1, Lpin1, Lpin2, Lpin3, Lpo, Lrat, Lratd1, Lrba, Lrch4, Lrfn1, Lrfn2, Lrfn5, Lrg1, Lrif1, Lrig1, Lrig2, Lrmda, Lrp1, Lrp11, Lrp1b, Lrp2,
Lrp3, Lrp4, Lrp6, Lrp8, Lrpap1, Lrpprc, Lrr1, Lrrc1, Lrrc10, Lrrc10b, Lrrc14, Lrrc15, Lrrc2, Lrrc24, Lrrc26, Lrrc27, Lrrc28, Lrrc36, Lrrc38, Lrrc3b, Lrrc4, Lrrc40, Lrrc41, Lrrc42, Lrrc43,
Lrrc45, Lrrc47, Lrrc49, Lrrc4b, Lrrc4c, Lrrc51, Lrrc57, Lrrc58, Lrrc59, Lrrc7, Lrrc71, Lrrc74b, Lrrc75a, Lrrc75b, Lrrc8a, Lrrc8b, Lrrc8c, Lrrc8d, Lrrc9, Lrrcc1, Lrrd1, Lrrfip1, Lrrfip2, Lrriq1, Lrriq3,
Lrrk1, Lrrk2, Lrrn1, Lrrn2, Lrrn4, Lrrtm1, Lrrtm3, Lrsam1, Lrtm2, Lrwd1, Lsamp, Lsg1, Lsm1, Lsm10, Lsm11, Lsm14a, Lsm14b, Lsm2, Lsm3, Lsm4, Lsm5, Lsm7, Lsm8, Lsr, Lss,
Lta, Lta4h, Ltb4r2, Ltbp1, Ltbp2, Ltbp4, Ltbr, Ltk, Ltn1, LTO1, Ltv1, Luc7l, Luc7l2, Luzp1, Luzp2, Lvrn, Lxn, Ly6e, Ly6g6d, Ly6h, Ly6k, Ly75, Lyar, Lyg1, Lyl1,
Lyn, Lypd1, Lypd3, Lypd4, Lypd6, Lypd6b, Lypla2, Lyplal1, Lyrm1, Lyrm2, Lyrm4, Lyrm7, Lyrm9, Lyset, Lysmd2, Lyzl4, Lyzl6, Lzic, Lztfl1, Lzts1, Lzts3, M6pr, Mab21l1, Mab21l2, Macir,
Maco1, Macrod1, Macrod2, Macroh2a1, Macroh2a2, Mad1l1, Mad2l1, Mad2l2, Madcam1, Madd, Mael, Maf, Maf1, Mafa, Mafb, Maff, Mafg, Mafk, Mageb16, Mageh1, Magel2, Magi1, Magi2, Magohb, Magt1,
Maip1, Mak, Mak16, Mal, Mal2, Mall, Malt1, Mamdc2, Mamdc4, Maml1, Maml3, Mamld1, Mamstr, Man1a, Man1a2, Man1b1, Man1c1, Man2a2, Man2b2, Man2c1, Manba, Maneal, Manf, Mansc1, Map10,
Map1a, Map1b, Map1lc3a, Map1lc3b, Map2k2, Map2k4, Map2k5, Map2k6, Map2k7, Map3k1, Map3k10, Map3k12, Map3k15, Map3k2, Map3k20, Map3k21, Map3k3, Map3k4, Map3k5, Map3k6, Map3k7, Map3k8, Map3k9, Map4k2, Map4k4,
Map4k5, Map6, Map6d1, Map7, Map7d1, Map7d2, Map9, Mapda, Mapk1, Mapk10, Mapk12, Mapk1ip1l, Mapk3, Mapk4, Mapk6, Mapk7, Mapk8, Mapk8ip1, Mapk8ip2, Mapk9, Mapkap1, Mapkapk3, Mapkapk5, Mapkbp1, Mapre1,
Mapre2, Mapre3, Marchf1, Marchf10, Marchf11, Marchf3, Marchf4, Marchf5, Marchf7, Marchf8, Marcks, Mark1, Mark3, Mars1, Mars2, Marveld1, Marveld3, Maskbp3, Masp1, Mast1, Mast2, Mast3, Mast4, Mat2b, Matcap1,
Matk, Matn3, Matn4, Matr3, Mau2, Max, Mbd2, Mbd3, Mbd4, Mbd5, Mblac2, Mbnl1, Mbnl3, Mboat1, Mboat2, Mboat7, Mbp, Mbtd1, Mbtps2, Mc3r, Mc4r, Mc5r, Mcam, Mcat, Mcc,
Mccc1, Mccc2, Mcee, Mcf2l, Mcfd2, Mcidas, Mcm3, Mcm3ap, Mcm4, Mcm7, Mcm8, Mcmbp, Mcmdc2, Mcoln1, Mcoln2, Mcoln3, Mcph1, Mcrip1, Mcrs1, Mctp1, Mctp2, Mcts2, Mcub, Mcur1, Mdfi,
Mdfic, Mdga1, Mdga2, Mdh1, Mdh1b, Mdh2, Mdk, Mdm2, Mdm4, Mdn1, Mdp1, Me1, Me2, Me3, Mea1, Meaf6, Mecom, Mecr, Med1, Med10, Med12, Med12l, Med13, Med13l, Med14,
Med15, Med16, Med17, Med18, Med19, Med20, Med22, Med25, Med27, Med28, Med30, Med31, Med4, Med6, Med7, Med8, Med9, Medag, Mef2a, Mef2b, Mef2c, Mef2d, Megf10, Megf11, Megf6,
Megf8, Megf9, Mei1, Mei4, Meig1, Meiob, Meioc, Meiosin, Meis1, Meis2, Meis3, Melk, Meltf, Memo1, Men1, Meox2, Mepce, Mertk, Mesd, Mesp1, Mest, Met, Metap1d, Metrn, Metrnl,
Mettl1, Mettl13, Mettl14, Mettl15, Mettl18, Mettl21a, Mettl22, Mettl23, Mettl24, Mettl25, Mettl26, Mettl27, Mettl3, Mettl4, Mettl5, Mettl6, Mettl8, Mettl9, Mex3c, Mex3d, Mfap1a, Mfap1b, Mfap3, Mfap3l, Mfap4,
Mfap5, Mff, Mfge8, Mfhas1, Mfn1, Mfn2, Mfsd1, Mfsd11, Mfsd12, Mfsd2a, Mfsd2b, Mfsd6, Mfsd6l, Mfsd8, Mga, Mgarp, Mgat2, Mgat3, Mgat4a, Mgat4b, Mgat4f, Mgat5, Mgat5b, Mgll, Mgme1,
Mgmt, Mgst1, Mgst3, Mia2, Mia3, Mib2, Mical1, Mical2, Micall2, Micos10, Micu1, Micu2, Mid1, Mid2, Mideas, Midn, Mief1, Mief2, Mien1, Mier1, Mif4gd, Miga1, Mims1, Minar1, Mindy1,
Mindy3, Mindy4, Mink1, Minpp1, Mipep, Mipol1, Mis18a, Mis18bp1, Misp3, Mitd1, Mitf, Mix23, Mixl1, Mki67, Mkks, Mkln1, Mknk1, Mknk2, Mkrn1, Mkrn2, Mkrn3, Mks1, Mkx, Mlec, Mlf1
